# DHDDS-CDG

Organism: Homo sapiens
Source: GenCC gene-disease validity submissions

Genes (1):
- DHDDS (dehydrodolichyl diphosphate synthase subunit): definitive (autosomal recessive, ClinGen) PMID:21295282 PMID:21295283

Identifier: MONDO:1040054
